Organism: Homo sapiens
Source: Harmonizome dataset CCLE Cell Line Gene CNV Profiles
Set type: cell line
Association: gene-cell line associations by copy number variation of gene across cell lines
Measurement: copy number variation by microarray

High copy number (109):
- MYO1D (myosin ID)
- DBX2 (developing brain homeobox 2)
- RACGAP1P1 (Rac GTPase activating protein 1 pseudogene 1)
- PLEKHA8P1 (pleckstrin homology domain containing A8 pseudogene 1)
- SRD5A3 (steroid 5 alpha-reductase 3)
- KDR (kinase insert domain receptor)
- BIRC6 (baculoviral IAP repeat containing 6)
- RNH1 (ribonuclease/angiogenin inhibitor 1)
- RASSF7 (Ras association domain family member 7)
- MIR210HG (MIR210 host gene)
- LRRC56 (leucine rich repeat containing 56)
- LMNTD2 (lamin tail domain containing 2)
- MIR210 (microRNA 210)
- HRAS (HRas proto-oncogene, GTPase)
- PTDSS2 (phosphatidylserine synthase 2)
- TWF1 (twinfilin actin binding protein 1)
- IRAK4 (interleukin 1 receptor associated kinase 4)
- PUS7L (pseudouridine synthase 7 like)
- NELL2 (neural EGFL like 2)
- ADAMTS20 (ADAM metallopeptidase with thrombospondin type 1 motif 20)
- ANO6 (anoctamin 6)
- LINC00938 (long independently transcribed non-coding RNA 938)
- PCED1B-AS1 (PCED1B antisense RNA 1)
- PCED1B (PC-esterase domain containing 1B)
- AMIGO2 (adhesion molecule with Ig like domain 2)
- MIR4698 (microRNA 4698)
- SLC38A2 (solute carrier family 38 member 2)
- SCAF11 (SR-related CTD associated factor 11)
- ARID2 (AT-rich interaction domain 2)
- SLC38A1 (solute carrier family 38 member 1)
- SLC38A4 (solute carrier family 38 member 4)
- LOC143666 (uncharacterized LOC143666)
- PHRF1 (PHD and ring finger domains 1)
- RNU6-35P (RNA, U6 small nuclear 35, pseudogene)
- KIT (KIT proto-oncogene, receptor tyrosine kinase)
- CDH4 (cadherin 4)
- TMEM117 (transmembrane protein 117)
- RPAP3 (RNA polymerase II associated protein 3)
- ENDOU (endonuclease, poly(U) specific)
- RAPGEF3 (Rap guanine nucleotide exchange factor 3)
- KCNJ3 (potassium inwardly rectifying channel subfamily J member 3)
- SLC2A13 (solute carrier family 2 member 13)
- KIF21A (kinesin family member 21A)
- ABCD2 (ATP binding cassette subfamily D member 2)
- REDIC1 (regulator of DNA class I crossover intermediates 1)
- YAF2 (YY1 associated factor 2)
- ZCRB1 (zinc finger CCHC-type and RNA binding motif containing 1)
- GXYLT1 (glucoside xylosyltransferase 1)
- LRRK2 (leucine rich repeat kinase 2)
- PLCB4 (phospholipase C beta 4)
- PPHLN1 (periphilin 1)
- PRICKLE1 (prickle planar cell polarity protein 1)
- ANKRD36B (ankyrin repeat domain 36B)
- ERVV-1 (endogenous retrovirus group V member 1, envelope)
- ZNF385B (zinc finger protein 385B)
- PDZRN4 (PDZ domain containing ring finger 4)
- ERVV-2 (endogenous retrovirus group V member 2, envelope)
- OR51A4 (olfactory receptor family 51 subfamily A member 4)
- PCDH9 (protocadherin 9)
- CNTN1 (contactin 1)
- MIR548AA2 (microRNA 548aa-2)
- MIR548D2 (microRNA 548d-2)
- OR51A2 (olfactory receptor family 51 subfamily A member 2)
- SCFD2 (sec1 family domain containing 2)
- FIP1L1 (factor interacting with PAPOLA and CPSF1)
- C1QTNF9B (C1q and TNF related 9B)
- PCOTH (prostate and testis expressed opposite C1QTNF9B and MIPEP)
- MIPEP (mitochondrial intermediate peptidase)
- SPATA31A6 (SPATA31 subfamily A member 6)
- LNX1-AS1 (LNX1 antisense RNA 1)
- ZMYM2 (zinc finger MYM-type containing 2)
- SLC60A2 (solute carrier family 60 member 2)
- CPNE8 (copine 8)
- LNX1-AS2 (LNX1 antisense RNA 2)
- LNX1 (ligand of numb-protein X 1)
- REV3L (REV3 like, DNA directed polymerase zeta catalytic subunit)
- CFAP61 (cilia and flagella associated protein 61)
- GSX2 (GS homeobox 2)
- RPL21P44 (ribosomal protein L21 pseudogene 44)
- CHIC2 (cysteine rich hydrophobic domain 2)
- HBS1L (HBS1 like translational GTPase)
- PDGFRA (platelet derived growth factor receptor alpha)
- LOC643486
- CSTF2 (cleavage stimulation factor subunit 2)
- RPA4 (replication protein A4)
- NOX1 (NADPH oxidase 1)
- SYTL4 (synaptotagmin like 4)
- SRPX2 (sushi repeat containing protein X-linked 2)
- TNMD (tenomodulin)
- CNTNAP3B (contactin associated protein family member 3B)
- TSPAN6 (tetraspanin 6)
- MIR548AN (microRNA 548an)
- PCDH19 (protocadherin 19)
- DHRS11 (dehydrogenase/reductase 11)
- MRM1 (mitochondrial rRNA methyltransferase 1)
- PIGW (phosphatidylinositol glycan anchor biosynthesis class W)
- ZNHIT3 (zinc finger HIT-type containing 3)
- MYO19 (myosin XIX)
- XRCC6P5 (X-ray repair cross complementing 6 pseudogene 5)
- PEX7 (peroxisomal biogenesis factor 7)
- PABPC5 (poly(A) binding protein cytoplasmic 5)
- XKRX (XK related X-linked)
- GGNBP2 (gametogenetin binding protein 2)
- MYCBP2-AS1 (MYCBP2 antisense RNA 1)
- MYCBP2 (MYC binding protein 2)
- ARL13A (ARF like GTPase 13A)
- PROS1 (protein S)
- HOXD13 (homeobox D13)
- CFAP47 (cilia and flagella associated protein 47)

Low copy number (578):
CSGALNACT1, ALOX5, TMEM72-AS1, HLA-DPB2, KRTAP9-1, ACTL8, GATA3, TMEM273, PTGER3, PDE11A, NWD2, MIR218-2, LINC00278, MYLK-AS1, LINC00951, SLAMF9, PGBD3, DRGX, SLC18A3, C10orf71, FAT2, COX7B, RAB41, TSIX, FAM226B,
SNAI3, UPRT, KIFC3, SNX12, GDPD2, MIR374A, MIR374B, MIR384, FAM226A, PDZD11, PBDC1, GJB1, ITGB1BP2, SLC16A2, XIST, MAGEE1, OGT, FTX, PGK1, MAP2K4P1, MIR374C, FBXL21P, TEX11, MIR421, TENT5D,
PGAM4, CARHSP1, ATF1, FAM13C, RPS4X, SPMIP8, MIR545, NAP1L6P, PABPC1L2A, PABPC1L2B, SLC7A3, DLG3, ZMYM3, APC, MAGT1, LOC100132741, TAF1, KIF4A, LINC00891, NAP1L2, RLIM, TAF9B, FGF16, AWAT1, CHIC1,
CYSLTR1, INGX, PHKA1, NEXMIF, ARR3, ZCCHC13, IGBP1, CDX4, NONO, MIR1266, TMOD2, LEO1, LYSMD2, BCL2L10, SCG3, GNB5, MAPK6, DMXL2, GLDN, ANXA6, HNF4A, ADAD2, TMOD3, DEFB108B, FAM170B,
MIR4294, VSTM4, RPL13AP5, LRRC18, MAPK8, ERCC6, CITED1, YIPF6, SH3BGRL, MIR4328, RTL3, APRT, MIR548M, ATP7A, P2RY4, GCNA, LAS1L, CXCR3, AKNA, FOXO4, ERCC6L, EFNB1, ZC3H12B, FRMD8P1, JPX,
LDC1P, MIR676, ATP10A, IL2RG, MAGEE2, TTC3P1, CDT1, NALF2, PJA1, CXorf65, PIN4, TMEM38A, P2RY10, RPS26P11, ARPP19, ATOSA, MYO5C, LOC441666, MYO5A, ANKRD30BP3, MIR3156-1, RSU1P2, ZNF22, ZNF22-AS1, DEPP1,
OR13A1, TMEM72, MGMT, SNAI3-AS1, SCARA3, PRIM2, MBL2, DKK1, CYFIP1, FAM170B-AS1, PFKFB3, HMGN5, MED12, ZC4H2, EPHB2, STARD8, AWAT2, LPAR4, POU3F4, NLGN3, BRWD3, FLJ44635, SLC35F3, NECAB2, RHCE,
SNORD115-14, SNORD115-13, SNORD115-16, SNORD115-19, SNORD115-18, SNORD115-17, MYLK, ZNF33B, LINC00839, RASSF4, SV2C, MIR5100, BMS1, ASB13, WDR5, A1CF, ASAH2B, GABRG1, PARGP1, OGDHL, C10orf53, PARG, PRKG1-AS1, ZMIZ1, ITM2A,
MARCHF1, WDFY4, SLC38A8, RNF166, VRK3, PADI1, OTUD6A, AR, GPR174, ABCB7, SBF1, ZDHHC15, GALNS, FAHD2B, TMEM52B, CDYL2, GDF10, ZNF37BP, ZNF239, ZNF32, ZNF32-AS1, ZNF32-AS2, ZNF32-AS3, ZNF485, ZNF487,
CSGALNACT2, ANKRD16, IL15RA, MSMB, NCOA4, AGAP7P, FXYD4, LOC100130539, CXCL12, ACTN1, PRKCQ-AS1, CTBP2, PRKCQ, ACTR3BP5, LINC00999, EDA2R, KRTAP10-12, ATRX, SPIN4, LINC01278, CYLC1, SPAG16, HDAC8, ATP2C2, ASB12,
MTMR8, MIR223, AMER1, CHAT, HRH2, NLRP2, GDF2, HNRNPA3P1, LINC00619, MIR3155B, MIR3155A, FBH1, TSPAN9, HCG22, TASOR2, GDI2, RBM17, LINC00841, SEPTIN7P9, GALNT10, ITIH2, KIN, ATP5F1C, CROCC, CYP19A1,
MIR1468, CALHM2, RGS10, RTL5, NR3C2, LINC00298, SNORD115-29, SNORD115-36, SNORD115-43, SNORD115-11, CALML5, UCN3, TUBAL3, CALML3, NET1, HNRNPF, LOC399715, ITPRIP, HSD17B7P2, IP6K3, HDX, ITIH5, TAF3, GATA3-AS1, NEGR1-IT1,
MIR3667HG, ZNF488, ZXDB, AKR1C8, SFMBT2, TAS2R43, LOC100129055, ZNF33A, SLIT2, ARHGEF9, VSIG4, HEPH, LOC646762, APOL3, AKR1C1, NEDD9, ZNF25, WHRN, CTSLP2, AKR1C2, ZNF37A, TBX22, IL2RA, ANXA11, LINC00705,
MANCR, FRMPD2, PITRM1-AS1, LINC00115, ZXDA, CA10, CPT1B, CHKB-CPT1B, RBP3, LDLR, ABCB11, ZNF33BP1, LINC00840, DIP2A, SNORD115-9, SNORD115-5, SNORD115-12, MTRNR2L7, AKR1E2, CSTF2T, HMGCS2, CNTN6, MIR605, AKR1C4, GCLC,
ITGB1, LINC00707, ZNF248, FAT1, LINC01128, SNORD115-10, SNORD109A, SNORD109B, PITRM1, FAAH2, MIR4683, FZD8, ASIC2, MSN, LINC00700, ZEB1-AS1, GJD4, KLF6, PRH1-PRR4, LYZL1, PTCHD3P1, LINC00837, MTPAP, PFKP, CYP2E1,
CREM, ARHGAP12, LINC00838, LINC00200, ADARB2-AS1, KIF5B, IDI1, IDI2-AS1, GTPBP4, IDI2, LARP4B, DGAT2L6, OPHN1, CUL2, MASTL, ACBD5, LRRC37A6P, PIGZ, WAC-AS1, MIPEPP3, MIR4722, AKR1C6P, CCHCR1, DIP2C-AS1, MIR5699,
AGAP6, BAMBI, RASGEF1A, MAP3K8, LYZL2, JCAD, CCDC7, SLC25A24, RAB18, SNORA50C, SNORD104, GBP3, ODAD2, RPS6KA6, EDA, YME1L1, AKR1C3, WAC, TIMM23, ATG10, LINC00710, SFTA1P, CELF2-AS2, NCBP2AS2, NCBP2,
MILR1, POLG2, DDX5, MIR5047, MIR3064, ARHGAP27P1, PLEKHM1P1, EPC1, C9orf152, MKX, CCNY, PTCHD3, SGMS1, KLRG1, ZEB1, AMZ2P1, GNA13, ARL5B, PECAM1, LRRC37A3, MIR604, MIR938, FAM238B, FAM238A, ANKRD26,
CEP95, NRP1, ZMYND11, SUV39H2, NEBL-AS1, GPR158-AS1, CTU2, MIR1915HG, MIR1915, SKIDA1, MIR4675, PDSS1, NEBL, RPP38, RPP38-DT, PPIAP30, OLAH, ACBD7, COMMD3, LOC100499489, SPAG6, EBLN1, COMMD3-BMI1, BMI1, LOC100130992,
CFAP418-AS1, DCLRE1C, MEIG1, HACD1, ST8SIA6-AS1, ERN1, CTDSPL, SMOC2, WDR37, CDNF, THNSL1, OTUD1, C10orf67, PTF1A, C1QL3, MINDY3, ST8SIA6, SLC39A12-AS1, NMT2, TRDMT1, MYO3B, PRPF18, OPTN, DNAJC1, APBB1IP,
GAD2, SMURF2, LYNX1, NHSL2, LOC283070, HSPA14, ENKUR, PIEZO1, CDC42BPA, TENM4, MLLT10, NSUN6, MIR1265, FAM171A1, DCTD, MYO3A, VIM, MCM10, PHYH, BEND7, SEPHS1, UCMA, MIR603, MARCHF10, MRC2,
STARD13, SEC61A2, DHTKD1, MSRB2, NUDT5, RET, ABI1, ANKRD30A, MIR4480, MSRA, PRTFDC1, TLK2, UPF2, NCALD, RGS9, ZFAND4, LINC00701, ARHGAP21, DHX40, SLC36A2, CDC123, AXIN2, P2RX2, GM2A, CCDC69,
TANC2, PROSER2-AS1, ECHDC3, SLC36A1, BIN1, TEX2, NEGR1, PRKCH, PROSER2, MIR4729, SYT15, GPRIN2, GDPD1, USP6NL, ITGA8, IRGM, PCDH15, SMG8, GPX3, ZNF300, CD300C, ZNF300P1, YPEL2, ARMC3, ERG,
MIR301A, PRR11, SLC39A12

Gene set: NCIH1930
disease: carcinoma; classic small cell lung cancer (lung primary) (Cell Line Ontology, CLO_0008031)
